Organism: Homo sapiens
Source: PathWhiz, Enrichment Map gene sets

Genes (23):
ACACA, ACLY, CD14, CHUK, CS, IKBKB, IKBKG, LY96, MDH1, ME1, MYD88, NFKB1, NFKBIA, PFKM, RELA, SDHA, SDHB, SDHC, SDHD, SLC25A1, TIRAP, TLR4, TRAF6

Pathway: LPS and Citrate Signaling and Inflammation
Identifier: PW101069
